regulation of actin filament depolymerization
Mus musculus, Gene Ontology annotations

Any process that modulates the frequency, rate or extent of the disassembly of actin filaments by the removal of actin monomers from a filament.

Identifier: GO:0030834
Synonyms: regulation of actin depolymerization
Parent terms: is a regulation of actin polymerization or depolymerization; is a regulation of protein depolymerization
Regulates: regulates actin filament depolymerization
Child terms with annotated genes: negative regulation of actin filament depolymerization (36); positive regulation of actin filament depolymerization (13); regulation of barbed-end actin filament capping (6)
Aspect: biological process
Evidence codes: IEA electronic annotation; ISO sequence orthology

Genes annotated directly (2):
- Wdr1 (WD repeat domain 1): involved in, IEA; ISO
- Sh3bp1 (SH3-domain binding protein 1): involved in, ISO

Further genes annotated to more specific terms (48):
F2rl1, Plekhh2, Rdx, Pdxp, Sema5a, Twf2, Add1, Evl, Dstn, Specc1l, Swap70, Tmod4, Lima1, Tmod3, Capza2, Vil1, Svil, Lmod2, Add3, Eps8, Capza3, Flii, Carmil1, Plek, Capg,
Cfl1, Avil, Actn2, Gsn, Capzb, Arpc2, Vill, Tpm1, Scin, Capza1, Lmod3, Tmod2, Cfl2, Lmod1, Carmil2, Tmod1, Add2, Capza1b, Pik3ca, Cracd, Mtpn, Twf1, Shroom2
